Set: establishment of protein localization to vacuole (GO:0072666)
Species: Saccharomyces cerevisiae
Database: YeastEnrichr library GO Biological Process 2018
Set type: genes annotated to a Gene Ontology biological process

Genes (66):
- APL5 (Apl5p)
- APL6 (AP-3 complex subunit beta)
- APM3 (Apm3p)
- APS3 (Aps3p)
- ARL1 (Arf family GTPase ARL1)
- BOR1 (Bor1p)
- BRO1 (Bro1p)
- BSD2 (Bsd2p)
- CCZ1 (Ccz1p)
- COS1 (Cos1p)
- COS10 (Cos10p)
- COS12 (Cos12p)
- COS2 (Cos2p)
- COS3 (Cos3p)
- COS4 (Cos4p)
- COS5 (Cos5p)
- COS6 (Cos6p)
- COS7 (Cos7p)
- COS8 (Cos8p)
- COS9 (Cos9p)
- DID2 (Did2p)
- GGA1 (ubiquitin-binding protein)
- GGA2 (phosphatidylinositol 4-phosphate-binding protein)
- GID10 (Gid10p)
- HSE1 (ESCRT-0 subunit protein HSE1)
- LOA1 (lysophosphatidic acid acyltransferase LOA1)
- MON1 (guanine nucleotide exchange factor MON1)
- MON2 (Mon2p)
- MVB12 (ubiquitin-binding ESCRT-I subunit protein MVB12)
- MVP1 (Mvp1p)
- PEP1 (type I sorting receptor)
- ROY1 (Roy1p)
- RSP5 (NEDD4 family E3 ubiquitin-protein ligase)
- SNF8 (ESCRT-II subunit protein SNF8)
- SNX4 (Snx4p)
- SPL2 (Spl2p)
- SRN2 (ESCRT-I subunit protein SRN2)
- SSH4 (Ssh4p)
- STP22 (ubiquitin-binding ESCRT-I subunit protein STP22)
- TRE1 (Tre1p)
- TRE2 (putative zinc metalloprotease)
- VID24 (glucose-induced degradation complex subunit VID24)
- VMA3 (H(+)-transporting V0 sector ATPase subunit c)
- VPS1 (dynamin-like GTPase VPS1)
- VPS13 (membrane morphogenesis protein VPS13)
- VPS15 (ubiquitin-binding serine/threonine protein kinase VPS15)
- VPS16 (tethering complex subunit VPS16)
- VPS21 (Rab family GTPase VPS21)
- VPS25 (ESCRT-II subunit protein VPS25)
- VPS27 (ESCRT-0 subunit protein VPS27)
- VPS28 (ESCRT-I subunit protein VPS28)
- VPS3 (CORVET complex subunit VPS3)
- VPS41 (Vps41p)
- VPS45 (Vps45p)
- VPS51 (Vps51p)
- VPS62 (Vps62p)
- VPS63 (Vps63p)
- VPS64 (Vps64p)
- VPS68 (Vps68p)
- VPS70 (putative zinc metalloprotease)
- VPS8 (CORVET complex membrane-binding subunit VPS8)
- VPS9 (guanine nucleotide exchange factor VPS9)
- VTH2 (signal sequence-binding protein)
- VTI1 (v-SNARE protein VTI1)
- YPT52 (Rab family GTPase YPT52)
- YPT53 (Rab family GTPase YPT53)
